negative regulation of spontaneous neurotransmitter secretion
Homo sapiens, Gene Ontology annotations

Any process that stops, prevents or reduces the frequency, rate or extent of spontaneous neurotransmitter secretion.

Identifier: GO:1904049
Synonyms: down regulation of spontaneous neurotransmitter secretion; down regulation of stimulus-independent neurotransmitter secretion; down-regulation of spontaneous neurotransmitter secretion; down-regulation of stimulus-independent neurotransmitter secretion; downregulation of spontaneous neurotransmitter secretion; downregulation of stimulus-independent neurotransmitter secretion
Parent terms: is a negative regulation of neurotransmitter secretion; is a regulation of spontaneous neurotransmitter secretion
Regulates: negatively regulates spontaneous neurotransmitter secretion
Aspect: biological process
Evidence codes: IMP mutant phenotype

Genes annotated directly (1):
- PRKN (parkin RBR E3 ubiquitin protein ligase): involved in, IMP (has input dopamine; occurs in dopaminergic neuron) PMID:22314364
